Organism: Homo sapiens
Source: Enrichr library Rummagene signatures
Set type: gene sets mined from supplementary tables of open-access papers
Resource: https://rummagene.com/

Labelled down (25):
CACNA1I, CCNK, CHAMP1, DRD1, ETFB, FAT1, GPC4, GRM5, HMGN1, HNRNPU, IL1RAPL1, KIF13B, LEO1, NR4A2, POT1, PREX1, RBFOX1, SEMA5A, SMC3, SYCE1, TRAPPC2L, VASH1, VIL1, ZBTB20, ZC3H4

Gene set: PMC8713783-pnas.2113178118.sd02.xlsx-DN genes-L2 3
Study: PMC8713783
